rhamnose binding
Escherichia coli K-12, Gene Ontology annotations

Binding to the D- or L-enantiomer of rhamnose.

Identifier: GO:0033296
Parent terms: is a monosaccharide binding
Aspect: molecular function
Evidence codes: IDA direct assay

Genes annotated directly (1):
- rhaA (L-rhamnose isomerase): enables, IDA PMID:10891278
